Organism: Homo sapiens
Source: Harmonizome dataset DISEASES Text-mining Gene-Disease Association Evidence Scores (part 2 of 2)
Set type: disease
Association: gene-disease associations from automated text-mining of biomedical literature
Measurement: association by text-mining

Genes, continued:
ZNF3, CX3CL1, CKLF, CFAP74, ATP1A1, ZFTRAF1, GNLY, BMS1, FBXO2, AARS2, CLEC2A, ALOX5, ADAMTS13, GHSR, DARS1, CCS, AGER, NAA50, CTH, PDCD1, BDKRB2, ADD1, SLC2A12, ABO, BEAN1,
CD151, YTHDC1, CLEC10A, KHK, CUL3, EPHA4, FSCN1, NUTM1, MAP3K5, ERCC8, IL33, FABP2, LGALS3, CLCNKA, ZNF711, LNPEP, VPREB1, CTCF, PDGFB, MAB21L1, OSM, DPP6, ARHGEF4, ISM1, UNC45B,
CASP9, SRSF3, CDKN2B, ACVR1C, MTHFD1L, USP6, NR2F2, EYA4, HPSE2, RPS17, TNFSF4, IMPDH1, CKAP5, PGRMC1, CHM, FGG, KCNK2, SPINK5, IRX4, CA2, FOXG1, OR13G1, IL12B, CTSK, LIG3,
CDK11A, MIB2, LMOD2, VEGFB, GET4, KNTC1, PAEP, IFNA5, WNT2, CPN1, HAND1, NHLRC1, SNORA29, NAMPT, CLCNKB, APEX2, FGD5, PRKD1, PAFAH1B1, IDS, ARG1, S100A1, ITGA4, ZBTB48, AATF,
FDPS, GTF2F1, VDAC2, FLNB, BACE2, ENPP1, COQ6, DNASE1, COL18A1, PPP1R12A, MMP7, DSTN, KIF2C, RAMP3, MAEA, RP9, PPFIA3, FTMT, TIPIN, EPHX2, MAP2K1, SRSF7, SERPINH1, HOPX, ADRB3,
FADS2, ACSL1, RICTOR, NUP153, AHR, EPB41L1, LRP8, CILP2, MYO18A, SERPINA5, CYP2J2, SKIC8, ANGPT2, BSG, WDR12, MYH15, RHOU, UCN2, F13B, PCP2, EIF2AK3, GLS2, ADIPOR1, ASB9, FOXD3,
ABCG5, TEF, POLI, IGLV9-49, NFAT5, PSTPIP1, FADS1, S1PR2, SLC22A3, TCF21, OCM, TLL1, SFTPD, PTP4A1, RSPH4A, TES, SRI, FLT3LG, VASN, PFKL, JKAMP, TSC22D3, SLC16A1, STAC, C1QTNF5,
RBMS1, IL17D, TLR7, PTGDR, HEPACAM, MIA3, SUCLG1, PI3, CYP7A1, TFG, DDX17, NR1I2, SORBS2, ABCB1, CALCRL, ETV6, PLP1, CAMK2G, SPTA1, PPARD, TGFB3, S100B, LPGAT1, KLKB1, ALDH1A2,
GCLM, BDKRB1, PZP, MAPK8, SLC6A2, CA8, SERPIND1, MGAT1, ANG, ANGPTL2, TRIB1, PDYN, DNAJA3, HGF, MMP12, SPRED1, PPP2R5A, COL4A6, CD2AP, SYTL2, LRSAM1, KCNAB2, FMN1, DEFB135, LCLAT1,
PRC1, COQ8B, CXCR4, ROM1, ZMPSTE24, RRM1, TNFRSF4, LMOD1, KMT5B, VAMP8, DNAJA1, MTO1, RAMP1, HOXB1, MSH6, SOCS3, CX3CR1, HLX, LRTM1, CYCS, NDUFB6, SLC9A6, COX6A1, RBMXL2, GLP1R,
IARS2, KRT34, EPOR, WAPL, RAD23B, RHCG, LPAL2, ACTN4, TCN2, IVD, RECQL5, MLYCD, NAP1L2, CD27, RALGDS, FGF4, THAP5, MAPK1IP1L, SERPINA4, NPR3, ZNF436, KRT3, TMEM26, EDC3, GCLC,
MAVS, GPR4, FOXD4, MIR21, ALPK3, SRMS, ZNF80, CPNE8, SP100, C1D, FES, PPP3R1, NDP, BCLAF1, SOCS1, ZNF346, MYL6B, COX7A2, EDN2, FMN2, PRKCA, WT1, SH3BP5, FGF10, EFNB1,
PML, YIPF6, MET, IGFBP1, ASS1, ERBIN, HES2, OR4F29, ABCC8, USP18, ADORA3, SRA1, KLK3, TUBA8, MRPS22, NR1H4, MTARC1, FABP4, HK2, PGM1, CCNE2, MYO6, PROKR1, TNNC1, MON2,
NME1-NME2, NMS, OR10A4, IMPDH2, DCTN3, PDXP, CSF3, ENTPD1, ADGRG1, SEPHS1, TOMM34, DISP1, TACC2, GSTM2, VPS33B, C1QTNF12, MFAP5, TMEM185A, SFTPB, ADAMTS7, WRAP73, TBCE, ADCY6, PDE4DIP, DEFB134,
AQP9, P2RY1, ZBTB14, FGF18, SERPING1, TBPL1, SFTPC, ZNHIT3, TBK1, CIITA, RBP4, NDUFS3, GH1, ACTR2, HSCB, TMX3, CDIPT, ADRA1A, MAP2K2, FBXO28, CNR2, SUMF2, PBX4, CCDC102B, SARNP,
DNAJB2, ARF1, ADAM19, USO1, SPEG, CYP2A6, PUS3, ARHGEF16, IBSP, DYNLT2, PDCD5, CCNA2, CDC27, SEPTIN1, FOLR1, LIMS1, TK1, KRT1, HEPHL1, FAM167A, SMARCD2, CDKN2A, PCSK7, NANP, EOMES,
FCGRT, HES4, HERC5, TADA2A, AKR1B1, ERH, H2AC20, PLA2G12A, SLIT3, TMOD2, CLN5, NR2F1, PIGW, UBA52, AIPL1, CDK4, TIMM17A, EXOSC4, KAT8, SP1, FGFRL1, MYT1L, KCND3, SORBS1, HDGFL3,
CCR7, PIGY, NKX2-1, ACAN, ADIPOR2, DDX52, DKKL1, EPB41, CRABP2, CHSY1, CAMK2D, SKIC2, TRIM25, RHOJ, ABHD14A, MBL2, CCND3, EGR1, AP3B2, RER1, NOVA2, APCS, BTNL9, CACNA1C, ALG12,
APOC4, RPS14, BBC3, TOP3A, STX11, ARRDC4, CAPN10, SDC4, CCL16, CDK20, SEPTIN12, CSRP2, TNFRSF14, HTR3B, BACE1, ELP2, MACO1, NME2, SREBF2, PSMC6, PPFIA1, MTR, FXYD1, MYL9, PLOD2,
XYLT1, MCF2, ADORA2B, NDFIP1, MLLT3, BRINP3, MIR223, PRNP, YWHAH, RRAGB, IMMT, HECA, ZNF91, FBP1, PRG4, SNED1, CDH18, SLC9A1, FREM1, COX7A1, SLC6A15, ALX4, ROCK2, S1PR3, SLC25A17,
GSTT4, GSTT1, TREX1, SFSWAP, TGM2, HRG, CACNA1F, SERPINB6, DDAH2, DNASE2B, NR2E3, NEIL2, CHD1, OR10R2, LILRB1, MYBPHL, MAPKAPK2, TOR2A, CFD, PPAN, IPO13, MRAP, CAPN9, ABCG8, IL6ST,
PRAMEF20, DGKZ, SRSF5, FLOT1, TPP1, TSPAN1, IL31RA, DSEL, ULK1, PATE1, FZR1, PTH1R, COX17, CAND1, ELN, THPO, MED28, IDH1, CYP4F2, PPIA, NANOG, PLAC8, GALNT9, MINDY3, KCNJ1,
RMI2, LAMB4, HDLBP, GATA6, DBT, PDE4B, H1-1, CPLX4, SCNN1D, SLC17A5, MAOA, PSD, MIR181C, XRCC6, FTO, PINX1, SEMA6C, DYM, ALOX15, NAT10, PART1, BCKDHA, OR10K1, HMX2, SOAT2,
CCL20, PTN, AKT2, ORM2, HOXB5, GSTM1, XPO5, DBH, MEN1, BMP2, PPP1R1A, AKR1C1, LXN, SH2B3, NRIP1, HSPA14, JPH3, WASF3, CHMP2B, DDX11L8, DDX11, TAAR1, ATP10D, TAGLN, FECH,
ATG14, TRAPPC9, SF3B4, PRICKLE1, VAPA, RIGI, GPT, MORF4, DDX6, FKBP1B, MIR107, RHOA, ANKS1A, DYNLT3, NPC1L1, KCNH1, ITGAX, PDE4D, CLCN6, PSIP1, RPS15A, NDUFAB1, NLE1, CLK1, TAB1,
TJP1, MTMR11, NPL, CROCC, TMPRSS13, VBP1, CNTNAP1, ITGAL, MAF, PJA1, FOXJ2, SYNRG, IRX2-DT, RPIA, BLTP1, MAP6, TRIP6, SLC32A1, TDRD10, SRPX, DDAH1, OXT, PYY, HOXC8, CCDC27,
IRX5, NALF2, TXNRD2, NPHS2, BCAS2, CHGA, SUMO2, PDLIM7, MOGAT1, ZSCAN1, LRPPRC, PPARGC1B, CTSG, XRCC4, AKR1B10, BMP2K, ASPH, NELFCD, PREP, UBE2G1, RANBP17, MAP9, ENDOG, GGNBP2, MYLK3,
STXBP5, CMC4, TNFRSF25, IFNG, AK7, LTA4H, PINK1, GANC, BCL2L11, HCRTR1, PHC1, IGLV1-50, FGF23, KCNIP4, EXTL3, DUSP14, PXDN, FGF7, ACVR1, ROBO3, EDN3, EYA1, AKR1C2, CXCR2, CPLX3,
TXNIP, CTNNA1, WNT7B, PIK3CB, ELL, MYH14, CDH12, RNMT, ERN1, SDS, DRC11, C12orf43, RRP12, SENP2, WIPI1, FAM174A, MAK16, DYNLL1, LAG3, HTR4, MAGEA4, PRB2, NDUFB9, MIR32, PSMG3,
SHH, H2AC11, MYO1C, IFNA2, NSUN2, CLPS, PSG9, EPHA6, OR5K2, APOM, CD1B, PIK3C2B, ACOT13, DNAJC16, BCL3, HES5, THRB, MCM4, SDHA, CCL7, MRGPRE, SLC12A3, GPR135, TSPAN7, TUBGCP4,
ZFHX3, UNC5D, FOXC2, TLN2, COL2A1, NVL, RCE1, BLVRA, SCN3B, CEACAM6, ABCG1, MAMLD1, S100P, TBCD, TBX15, PEG3, NCAPD3, ESRRG, NDC1, RPS4Y1, XDH, CLIC2, F8A1, F8A2, NLRP3,
MZF1, SLC71A1, CD2BP2, SLC2A1, SDC1, CEP104, C1QTNF9, PROS2P, ATG5, MIR210, AKAP9, ADAM17, CALB1, CILK1, MARCHF11, ANXA1, MRPL51, DIO3, SPEN, AQP5, FGF16, SDHAF1, CPLX1, HPGDS, ALG6,
CABIN1, LRP2, HELT, ATP5PF, NFIC, CDH19, ELOVL4, UAP1, IGLV6-57, CHIA, ING2, ITGB2, PHOX2A, RBMY1A1, ZFYVE9, IPO5, STARD8, SCGB1A1, RELA, ALDH4A1, RCAN1, SLC27A1, RAE1, NPTXR, LRPAP1,
PAK4, HNF1A, STRN, RTN4, LPCAT3, ARL15, COL3A1, CHURC1, CDH8, IL18BP, PLA2G5, AGTR2, RPS6KA1, CYSLTR2, GLRX, DNASE1L3, SMOX, H2AC18, H2AC19, NOX1, ABCG2, ABRAXAS2, CLCN2, BAZ2B, ST6GALNAC4,
SLC35E2B, FUT4, EXT1, AFG2A, ARHGEF1, SHOX, CFP, CBLIF, CES1, DPF2, DLX3, ARID3B, EP300, ATP1A3, DNM1L, FADS3, ADM2, CLU, AKR7A3, MDM2, RERE, COCH, NACAD, TRIM37, BNIP2,
MSX2, DDX3Y, SELENBP1, OPRK1, TFE3, ARRB2, ATF6, HOXA3, CCT3, NECTIN1, DCX, TYW3, MARS1, HSPA9, KIF7, COX6A2, PATJ, CCL17, ATP2B3, IL21, BMP1, RRS1, RIPK1, MASP2, MAS1,
TRPC4, NCOA6, APOBR, TIMELESS, CFH, OLFML3, STMN2, KIR3DL1, ADAM2, GPC6, MANF, JAG1, GORASP2, FBLN5, HIF3A, HLA-DRA, MCOLN1, MC4R, P2RX4, CDH4, SLC36A3, NTF4, ING3, DVL1, NFE2L2,
BCAP31, SP7, GGT2P, SCNN1B, NOXA1, RANGRF, HNRNPUL1, F2RL3, CYP26A1, FABP5, PDCD4, CDA, KCNK1, SIX6, PSME3, MAGEA1, CTNNAL1, MYO1E, SERP1, SAMD4B, MYL6, MIA, RRAS, PLAA, F2RL1,
CD93, ST7, ATP1A1-AS1, RANBP3, IRX1, PITX2, PSME4, HOXC4, BSND, CLEC16A, TIMM13, FOXRED1, LUM, DAB2IP, UCHL3, ADRA2B, PAOX, MMUT, WNT9B, MYO15A, ATP2B1, SEZ6L, OGT, CAVIN2, MYB,
PCMT1, OXTR, DDX1, ERBB2, NFKB1, PDZK1, SLC7A11, EPHA2, ZDHHC23, HDAC2, GPR148, RAB10, EPS8, CLEC3B, NIPBL, SPAG9, PHF12, PCYT1A, CTNNBIP1, LHX1, ARPP21, ATN1, APLN, MIR186, KLRC3,
SLC9A7, FCGR2A, DR1, NUCLEOLIN, HSF1, TFRC, CELA2A, RASGRP1, TBX1, SCNN1A, RASGRP3, AK6, CCDC85B, NR1H3, FBRS, EEF2K, INSIG2, MIR191, KIR2DL3, PLGLB1, ADIPOQ, PEAR1, CD226, LARP6, INIP,
ECHDC3, PTAFR, DNAJC5B, FLAD1, MKI67, ELSPBP1, AP1G2, SREBF1, STING1, NADK, IKBKB, PRP4K, KIF9, CERS5, AFDN, FOXF2, SLC6A1, SERPINB1, LAP3, SEMA4A, GNA15, PDE4A, ZNF202, CREG1, UBE2Z,
UFM1, FSTL4, TLK1, MIR27B, ENPEP, MMACHC, MAD2L1P1, DYNC1LI1, CDK5R1, NOL9, NTS, DIABLO, BMPR2, IRX3, NDUFB5, HLTF, FXR1, IRAK1, AASS, CCNT1, GDA, TMPRSS15, FGFR1, TGFB2, WDFY1,
RENBP, INPP5A, UBE2C, KITLG, SOX9, DNMT3B, GCAT, HOXB3, CYP26B1, CD8A, DNAJC5, CIB2, NUDT9, BICD1, LSR, VPS13D, MAD2L1, PRELP, ROBO2, GLDN, CRIPT, NDST1, OPCML, FSD1, FGF6,
ALDH1A1, HOXA1, ST6GALNAC1, NR4A1, PTS, DCP2, FOXA2, SF1, MMP17, EXOSC8, TXNDC9, H4C3, H4C2, H4C1, H4C6, H4C5, H4C4, H4C12, H4C11, H4C9, H4C8, H4C15, COL10A1, H4C14, ROBO4,
JMY, H4C13, H4C16, AKR1D1, ZNF512B, ABCB6, SEMA7A, MIR15B, GRP, F11, PORCN, SIN3A, MIR25, RAG2, RPS6KB2, RCN1, GPC5, NR2C2, NTM, RPS20, CACNB3, LY6E, CDH6, IRF9, MYBBP1A,
MEPE, PIWIL1, RUNX1, ETV5, EP400, VPS54, CFAP410, RARS1, GTF3C1, MSH5, MIR221, ALDH1A3, PRMT2, HIBADH, BDP1, FZD2, FSCN3, PHF1, FGFR2, DNM1, GPX7, UBB, PAG1, C11orf40, NRCAM,
HMOX2, TFAP2A, LSM2, EDEM1, OPHN1, REV1, NID2, EIF5, EFEMP2, GPR17, RPSA, RARG, RTN1, AIF1, COX8A, DNAJB9, GREM2, MIR22, AFP, LGI1, CAPN5, SMURF1, SALL4, RRAS2, RARB,
FSCN2, COL9A1, PIGN, TAP1, TCF12, TPH1, DAB2, RAG1, TSN, WRAP53, ANK3, PVR, IRF2, MIR100, HMGCL, RBP2, RAET1E, VPS26A, ADD3, IGHV3-9, RAB2A, INCA1, CPEB1, MATK, NRXN3,
PLAUR, AP1M2, SLC6A3, IFNGR2, PRKCZ, NXF5, TARP, DUOX1, TNFRSF8, NCOA1, APRT, CDKN1B, TRIM11, CENPS, RELN, KAZN, GRIN2D, HCK, COX11, EPM2A, PNOC, CD99, ITGA8, TMEFF2, PARN,
TINF2, CCNA1, RGS5, TGM1, ZC3H14, DFFB, RAB6A, DAPK1, MAP4K3, COL4A5, DUOX2, DBN1, TYK2, TKT, PCNT, TPI1, IRF1, PPCS, CPSF1, SDC2, AP2M1, ZBTB25, ANKH, KIF5B, PLIN4,
TDP2, GRB10, PIAS4, DUSP1, TIAL1, TRIM28, CSNK1G2, KRIT1, NEFM, PTPRC, TMOD3, DDX24, C3orf18, WDHD1, MAPK8IP1, PSEN1, FOXK1, ETV1, BIRC2, ATP6V0A2, TOLLIP, AMT, LEF1, IFI30, KRTAP11-1,
TP53BP2, BTLA, FA2H, RUNX2, TP63, ACACA, STN1, SLC67A1, YAP1, GM2A, SIGIRR, CCL11, HOXA5, SNAP25, ZIC2, NRXN2, HMGB3, CYREN, FCER1A, ALK, HTRA1, NPHS1, CRABP1, RPGR, RHCE,
CDK9, ESCO2, SDC3, ADAM8, BCAT2, KLK11, POLDIP3, ZC3H12A, GREM1, NGDN, KCNRG, SLC25A30, RNF31, ANGPTL4, RAB40AL, TNFRSF21, IL32, GBP1, SPAST, ELF3, UBE2D1, TOMM40, SLC25A31, STRADA, TNKS,
RNF11, SRRM1, RPA2, CSTB, MAP2K7, PCYT2, CD2, NRF1, PSME1, CXCL3, CENPC, CD180, ERBB3, PTPN1, PIP5K1B, VPS72, IDH3G, TNS1, ADH5, TGFBR1, MLN, DRD4, SLC7A4, NFKBIE, IGLV5-52,
THOP1, ADAMTS4, S100A12, IFIT1, FH, GCOM1, NNMT, VPS11, NASP, SLC3A2, METAP2, HPCA, FBXL15, STS, IDH3A, CLN3, NRXN1, CTBP1, MUC4, ZNF148, FBXO17, HACL2, KLF5, TBC1D24, USP2,
MICU1, VPS4B, SYVN1, KMO, HSF4, PPP1R10, FRZB, PTPN7, POLB, TPD52L3, DNM3, SNRPN, ALG11, AADACL3, SLC16A4, TXNRD3, EEF1D, KRT15, A1CF, WRN, GPC3, SIX2, IGHV1-2, RAN, TPO,
IL22RA2, POMP, PSEN2, ACIN1, IFNL2, EWSR1, RB1, CCL23, PRKG1, CYP1A1, IDH3B, SELENOT, HRH1, HNRNPM, YWHAQ, ABCA3, ATP2B4, MUC6, CLCN5, HSPA5, ITGB1, NFIL3, NLGN2, SLC16A3, CDK2,
MEFV, CD274, ALDOC, RPE65, ELP3, TCERG1, SIVA1, MUC5B, SCN9A, ASRGL1, SLC5A8, PAX6, ARSI, MC1R, CORT, PACSIN2, GATA3, CLMP, STAT2, ZBTB17, NTRK1, SBDS, PRODH, PRSS12, ALS2,
KLF11, HCN1, BIRC3, TNKS2, KRT18, GJB6, CD244, NXF2B, SLC38A5, SLC17A8, NXF2, PDSS1, CLC, AOC2, SUMO3, REXO1L1P, DOCK3, SPECC1, ARR3, COL11A1, FGFR4, ASPN, NPAS4, PRKAR1A, ADAM9,
CEPT1, PRKDC, HTR2A, KCNJ4, FOXI1, DAD1, LSP1, EIF4B, TP53INP1, SCN2B, ASXL2, FOXO6, CSNK2B, CLCA4, FBXO11, CRYZ, ETV4, CISH, AJAP1, GFER, AK2, GDI2, P2RX7, CCNF, SP8,
RPTOR, DMRT2, MCAT, RLN2, ESRRA, CD207, CDX2, NXF1, PLXNB1, DUSP6, GLRA2, IGFBP2, ATP6AP1, WFS1, TGS1, RNF25, RAPGEF3, LGALS7, JMJD6, HTR2B, PSMA2, CCNE1, CDKN1A, ISG20, KRT9,
SCG2, KLRB1, XYLT2, ANGPTL3, MDM4, CFTR, PROP1, PIAS3, CLOCK, FPR1, ACSL4, RNF112, CCNI, CHPT1, IL17RA, PGC, DHX15, ANXA2, AKR1C3, DNASE2, ECI1, ACSL3, SLURP1, KALRN, NDN,
CYP1B1, ARHGEF12, CAND2, KHDRBS1, SLC18A3, HMMR, LORICRIN, PEMT, MON1A, ICAM2, IGLV3-10, AQP3, EIF4A2, SERPINA7, IL27, KCNJ5, SCN10A, DSG3, SIAH1, RUVBL1, TRPM3, GYPC, MACF1, VIL1, GNRHR,
WAS, IL22, PNP, FARP1, IGF2R, UNC13A, ADAM23, STC1, HEXB, TALDO1, EDNRB, WIPF2, ACSS2, NEUROG2, SIX1, CLCA2, LRRK2, EXOC2, MSRB1, DUSP10, NBL1, AKTIP, TNFSF10, RASSF1, IFNGR1,
ACAA1, AKAP5, SLC25A5, KLRD1, SEM1, RASA1, TMBIM1, RACK1, CASP6, AMBP, BORA, ITGA6, HBEGF, USP9Y, ESRP1, GRIA4, TLN1, BET1, LAMB1, GAS6, PROX1, HAMP, GNA11, MID2, REL,
WDR5, C1R, POSTN, GINS2, ZNF208, APLP1, C1S, CARTPT, DLEC1, ODC1, KCNMB1, OPTN, AKAP10, PTHLH, ADAM10, AZGP1, FOXL2, IGF1R, USP5, BIN3, CYP27B1, MDK, CHRFAM7A, CYFIP2, HDAC3,
BMPR1A, AARD, GAL, WNT7A, ALDH3A2, CD22, PDLIM5, KL, PARP15, FLI1, ARHGAP30, CALCR, CNOT1, DDX3X, ALDOB, SMC1A, PDHA1, NOS1, ADM5, MAP4K5, CTNNA3, FXYD5, VAV1, TDP1, MLANA

Gene set: muscular disease
A musculoskeletal system disease that affects the muscles. (Human Disease Ontology, DOID_0080000)
